# Acss2 (acyl-CoA synthetase short-chain family member 2) (part 1 of 2)

Organism: Mus musculus
Source: TFLink, small- and large-scale evidence

Targets (3984):
Pex6, Itprip, Vps26a, Fam13b, Ktn1, Crtc3, Ybx3, Ergic3, Klf7, Shld2, Polr1b, Asah1, Med16, Ppp2r5b, Ppp1r12a, Rcl1, Dctn1, Rfk, Ppm1j, Dmrtb1, Slc52a2, Sema7a, Dusp26, Bace1, Myl12b,
Adam15, Vps36, Rhbdl1, Pros1, Ik, Arl8a, Nf2, Wdr12, Ago1, Acvr1b, Pelp1, 2210016L21Rik, Naa16, Tax1bp1, Fam219b, Pex1, Mef2a, Chchd7, Gmfg, Osr2, Dmac2l, Zmym5, Carhsp1, Kansl3, Ssx2ip,
Kcnc3, Park7, Gatad2b, Gm10800, Lgsn, Pcgf2, Eif5b, Mdfic, Evi5l, Anks3, Smarcd1, Rnf115, Smagp, Eci1, Hs3st1, Gldc, Dennd5b, Adss2, Kif26b, Cryzl1, Casp9, Echdc1, Hdgfl2, Rab15, Icmt,
Ccdc59, Slc7a6os, Zbtb12, Sik2, Atxn10, Selenoi, Zdhhc8, Lgi2, Prmt7, Ippk, Wars1, Tmem145, Cnnm3, Gk5, Arpc2, Gpx7, Mfsd12, Ankrd52, Emc6, Dido1, Sergef, Mycbp, Nfx1, Nsmf, Has3,
Dcaf5, Ralgps1, Samd8, D3Ertd751e, Ncor2, Gng12, Kctd6, P3h1, Naxe, Rabgap1, Ccna2, Ggct, Phactr2, Sh2b3, Zc2hc1a, Emid1, Rap1gds1, Pax3, Polr1g, Yars1, Ankrd24, Myrip, Npepps, Hspb9, Sir2l1,
Mgat4b, Eif1, Poli, Tspan15, Gigyf2, Cnst, Pimreg, Zfp703, Dusp3, Ccnl1, Tmed7, Dhx38, Gba2, Zfand4, Mdfi, Efcc1, Drc10, Rgs6, A330017A19Rik, Pigp, Slc4a2, Naa30, Usp2, Tcf25, Sfxn2,
Tyw5, Gstz1, Arl4c, Pcsk7, Trp53i11, Zbtb7c, Lysmd3, Slc25a51, Vegfa, Hr, Lingo1, Nin, Rrp1b, Letm1, Ddost, Notch1, Shisa2, Slc12a5, Tex2, Kdm1a, Cic, Dffb, Ppp4r1, Limk1, Des,
Fpgs, Cep85, Szrd1, Myo6, Dennd6b, Zzz3, Tial1, Slc1a6, Ttc28, Stard3nl, Paics, Fkbp9, Celf1, H2ax, Tbc1d16, Pcmtd1, Seh1l, Mob1a, Cask, Map1b, Cspg5, Galnt11, Unc119, Arap1, Erp44,
Ywhag, Akt2, Sema6a, Ranbp17, Wdfy2, Cib1, Arih2, Cenpn, Dnaja2, Eea1, Bod1l, Mob3a, Cnnm4, Zfp217, Terf2, Atp8a2, Nudt6, Dot1l, Gng5, Gpd1l, Cavin1, Zfp319, Ncdn, Rita1, Zbtb25,
Socs6, Uchl3, Grpel2, Lamtor1, Lpcat4, Sfi1, Thap3, Slc39a7, Vps4a, Iqce, Mettl21a, Cds1, Hace1, Dmwd, Mzt1, Thrap3, Pgm3, Oxsr1, Slc30a9, Tpd52, Slc24a2, Wbp1, Sde2, Otx1, AA474408,
Tmod2, Kif3c, 2310061I04Rik, Foxm1, Tmcc2, Tcf7, Cbl, Popdc1, Agbl3, Eaf2, Acsl3, Slbp, Efcab11, Zfp597, Trmt112, Mysm1, Gsap, 3110070M22Rik, Dnajc3, Scn8a, Fam78b, Etnk1, Eya4, Bclaf1, Mrps2,
Foxj1, Tmem108, Rnft1, Gipc1, Polr3d, Sh3rf1, Yipf3, Snx25, Cln5, Rab40b, Csnk2a2, Slc25a1, Osbpl8, Mapre2, Ovca2, Alg11, Eed, Stac, Wnt2b, Ublcp1, Apip, Ppa2, Pdk2, Gm10840, Saraf,
Tatdn2, AW554918, Ppp1r18, Mis18bp1, Pfkfb3, Rbms1, Hmgcs1, Rpl27, Nectin3, Rhoc, Cnot6l, Zbtb47, Cdk5r2, Clcn3, Sbf2, Med15, Prr14, Setd1b, Serf1, Ptges2, Trim39, Cited4, Dll1, Pomgnt2, Stim2,
Sinhcaf, Lzts3, Sh3pxd2a, Plk3, Ndufa11, Pi4kb, Cspp1, 6820408C15Rik, Ankle1, Phf7, Map2k7, Ppp1r26, Myorg, Cacng2, Arcn1, Bcl2, Iffo2, Sharpin, Trappc2, Tmem65, Nrep, Scube1, Dut, Zw10, Ppp1ca,
Slc48a1, Cant1, Gosr2, Ppm1m, Lnpep, Ssb, Gabbr1, Zfand3, Atf6b, Atp11c, Rdh5, Wasf2, Zfp710, Kcna2, Kifc2, Gnpnat1, Mtrex, Diablo, Pa2g4, Fchsd1, Rasal2, Chkb, Chic2, Trip12, Gpatch11,
Slc25a13, Pcdh1, Plag1, Rps5, Mroh5, Asxl1, Tmem214, Arglu1, Rnd2, Rrm2b, Bok, Nxpe3, Duxf3, Kiz, Efhd2, Cd47, Irf5, Gm42878, Pheta1, Actr10, Ctbp1, Invs, Snrpd3, Fkbp10, Ralgds,
Rpl31, Hat1, Cmc2, Mapk1ip1l, Ndufb10, Hecw2, Kdf1, Rab18, Smim13, Cep44, Spata4, Cabin1, Drc3, Trpc3, Ankrd12, Plekhg5, Mapk14, Mrps18a, Ankrd33b, Plcb1, Eif2ak1, Pdxp, Cox8a, Stxbp6, Sh3yl1,
Dnai1, Raet1e, Epo, Runx1t1, Me2, Cyren, Dst, Cdh24, Apcdd1, Urb2, Kif5c, Abcg2, Bcl11a, Ndnf, Tmem9b, Mtrf1l, Aurkaip1, Trim62, Ogdh, Ccne1, Ap1ar, Capn10, Slc25a42, Xrcc6, Rars1,
Rnf123, Surf4, Izumo4, Tex264, Kdm1b, Rad54l2, Golim4, Mpg, Dnajc19, Acsl6, St8sia3, Lrrc41, Nrg4, Relch, N4bp2l1, Mrps26, Nudcd1, Polr3g, Hddc2, Bacc1, Ppm1e, Id3, Svbp, Tm9sf2, Atp5pb,
Wac, Chsy1, Paqr5, Lsm14a, Cnot1, Hnrnpm, Adam22, 2010109A12Rik, Sart3, Tsga10, Prep, Sec31a, Akt1s1, Cnn3, Acbd5, Cbln1, Rps12, Arpc5l, Tmem135, Srfbp1, Sertad3, Inf2, Adcy8, Arrdc3, Recql,
Setd5, Foxk2, Ugp2, Gramd1a, Mfap3l, Dlgap1, Ralgps2, Frg2f1, Hacd1, Ldlrap1, Selenoo, Polr2b, Atl1, Lhfpl3, Asb3, Jph4, Pdlim5, Smad9, Ranbp3, Lmo1, 2310022A10Rik, Gfm1, Rbm15, Zpr1, Kbtbd11,
Ythdc1, Dusp23, Ppp2r5a, Tpgs2, Ubxn8, Acot13, Pals2, Prpf40b, Kctd12, Zfp128, Tgfbrap1, Edf1, Sh3tc1, Kcnk15, Ddx54, Jph1, Tmem229b, Nln, Gm7008, Lhpp, Map6, Tenm4, Dagla, Sncb, Arhgef2,
Tmcc1, Pcif1, Klf5, Capn5, Chchd4, Usp31, Tdp1, Zmiz2, Psmc1, Fam131b, Rbx1, P2rx5, Klf11, Pdlim4, Flii, Oxnad1, Prkar1a, Sun1, Mpc2, Rbfox2, Marchf8, Ctdspl, Ywhae, Spata6, Gatc,
Ncoa7, Bap1, Elf2, Stam, Rnpep, Cyfip2, Cacna2d3, Naa20, Ubxn2a, Glud1, Ildr2, Odad1, Lrp10, Itgb3, Tmem123, Tead2, Dvl3, Stra6, Cttnbp2, Slc66a3, Wwp2, Fdx1, Wdhd1, Wtip, Nsun2,
Heyl, Pde10a, Spag9, Garem2, Epg5, Mrpl14, Klf15, Phospho1, Disc1, Atg10, Ttll12, Eif4g1, Rcc1, Mcam, Zfp280b, Mycbp2, Atp7b, Slc10a7, Atg16l2, Mcoln1, Rdh10, Gm266, Tnfrsf21, Fbxo33, Cmpk2,
Traf6, Ctnnbip1, Kank1, Esam, Ascc2, Fgfrl1, Cap2, Ppp2ca, Xrcc4, Kif1c, Plekha7, Rnf145, Slx4ip, Trim37, Ash1l, Rnaseh2b, Pomp, Prxl2c, Ppp1r7, Frmd6, Phf24, Adarb1, Psma7, Vps9d1, Utp4,
Rprd2, Sun2, Fndc10, Cpeb2, Rasgef1c, Peli1, Trpm7, Wtap, Usp10, Ccdc157, Ndufb5, Snip1, Lrrcc1, Acad10, Cebpd, Fbxl21, Ostf1, Moap1, Eml1, Robo2, Alcam, Celf2, Pithd1, Polr3c, Cc2d1b,
Ccdc88a, Chd6, Gtf3c4, Entrep3, Abcc4, Manf, Tvp23b, Nqo2, Paip2, Loxl4, Gm20696, Slc44a1, Syndig1l, Purg, Rps10, Dcaf6, Nudt19, Ghr, Slc25a4, Tbccd1, Kansl1l, Pecr, Fam222a, 2310057M21Rik, Map3k11,
Jak1, Cmpk1, Rcc2, Gna14, Ccbe1, Kctd15, Ehd3, Emc10, Rsbn1, Riok2, Kctd20, Arrdc1, Dna2, Abhd10, Tmem175, Cyrib, Usp21, Eif3h, Tiprl, Fxr1, Map3k3, Kcnj2, Ror2, Kcnmb4, Prrx2,
Fbxo5, Dicer1, Gbp2, Spryd3, Perp, Llgl1, Rnf10, Wipf3, Sos1, Zfp358, Msh3, Clybl, Eif1a, Mtx1, Timm21, Fbxw4, Dgat2, Drd5, Rtkn2, Susd4, Asap1, Inpp5e, Eif2ak4, Ngdn, Serbp1,
Khdc4, Arl5a, Rev1, Fkbp8, Dsel, Ipp, Tsc22d1, Mab21l2, Zgpat, Tent4b, Aamdc, Msl2, Mex3a, Polr3a, Mettl1, Fam184a, Brsk2, Olfm1, Taok3, Alg5, Vgll4, Clcn7, Engase, Zfp451, Socs2,
C2cd4c, AY074887, Gm10549, Fads3, Ltbr, Ms4a18, Bnc2, Chuk, Comt, Erp29, Srp68, Cox6a1, Ube2q1, Zbtb5, Celf3, Dbndd2, Rpl13a, Cyth2, Cmip, Usp32, Lrrfip1, Ercc4, Lhfpl2, Sec24d, Rnf44,
Rgs19, Gdpd1, Yes1, Sirt1, Donson, Ykt6, Ebf4, Cdh2, Jakmip1, Nucleolin, Msh2, Setd2, Apba2, Gabrb3, Dolk, Cyp20a1, L2hgdh, Insl3, Sf3b4, Ginm1, Ddx50, Katnal1, Borcs5, Nek2, Khsrp,
Atf5, Mkrn1, Unc5d, Srgap1, Ccdc102a, Atxn7l1, Duox2, Arpc3, Cab39, Ripk2, Tef, Pde4d, Rras2, Ece1, Ehd1, Anp32a, Gm11168, Mfsd8, Fis1, Brpf3, Zfp609, Klhl10, Suco, Zfp37, Abitram,
Wdr81, Hs6st3, Brwd1, Shisa4, Tent5c, Fkrp, Kcnh2, Kcnb2, Rpl15, Tamalin, Erg28, Cand1, Lrrc73, Mindy1, Sanbr, Glrx3, Btbd2, Pdlim7, Phactr4, Erc1, Fbxo36, Tmem41a, Ypel1, Appl2, Heg1,
Paqr3, Epha3, Adsl, Mrm1, Cyth3, Cep135, Zfp318, Erlec1, Irak2, Fasn, Agap1, Ptgr3, Alg12, Amigo2, Pdcd10, Cep63, Rnf144a, Trim3, Atosa, L3mbtl3, Raph1, Tmem116, Brpf1, Psmd1, Parp2,
Bbx, Tmtc1, Map4k2, Tspan14, Mpc1, Rilp, Apba1, Katnip, D630045J12Rik, Mdh2, Snx27, Wfs1, Mtmr4, Hcn3, Slc47a2, Disp1, Kif23, Tmem200b, Atp5f1e, Gpr176, Mrps30, Topbp1, Arl3, Calm3, Tmem121,
Tubg1, Tor1aip1, Sp8, Rcor3, Nuak2, Smpd3, Snx19, Dpy19l4, Tspyl1, Git1, Clcn2, Tmem179, Fubp1, Cby1, Sltm, Dlg5, Ldlrad4, Pcnp, Serinc3, Gpaa1, Sypl1, Tsen15, Tyw3, Coq5, Zdbf2,
Kctd2, Desi1, Lats2, Suox, Osbp2, Pigl, Ankrd46, Dpysl5, Prkaa1, Tmem267, Tia1, Eml6, Dusp16, Tuba1b, Tmem131, Mfn1, Cflar, Herpud1, Zfp709, Atf1, Nsf, Nsmaf, Noct, Tmem178, Palm,
Txndc9, Cox18, Sp4, Mrps34, Tmem151a, Zmynd19, Tfip11, Tsr1, St3gal2, Hspa9, Pmm1, Or4a70, Arhgef12, Lancl1, Kcnc4, Zbtb48, Eif4g2, Dmtn, Slc4a4, Eif5a2, Ndufa12, Sin3a, Gm20532, Rtn2, Lif,
Il6st, Tubd1, Cers6, Hexim1, Mlh1, Nrxn2, Sema5b, Agtrap, Pdia3, Ankrd6, Coxfa4, Met, Tbcel, Srpk1, Lmf1, Cnksr1, Fam227a, Ppp1r2, Csmd1, Uggt2, Mtg1, Col13a1, B4galt5, Hcfc2, Tiam2,
Ano6, Ankrd13a, Ndst3, Tm7sf3, Eif2a, Lats1, Spice1, Ndufb7, Mtmr2, Nelfb, Slc15a4, Lrch1, Bbc3, Ppfibp2, Gnai1, Atp8b3, Amotl2, Kdelr2, Mapt, Syt6, Armc2, Slc60a2a, Tspoap1, Slc35f4, Prdx2,
Pcbp2, Limd2, 4933406P04Rik, Noa1, Xkr4, Sh2d3c, Tmem60, Glrx5, Kcnj4, Parl, Pacs1, Abcb9, Zfp334, Sema3f, Atp8a1, Rai2, Eef2, Mthfd2l, Adprs, Anapc13, Esr1, Ccdc107, Slc25a16, Zfp395, Sppl2b,
Stag2, Pex16, Bcl7b, Nme3, Srsf3, Slc13a3, Pcbd2, Vkorc1l1, Soat1, Rufy2, Aph1a, 4931422A03Rik, Clptm1l, Bhmt2, Nherf1, Nudt9, Plekha3, Tbc1d2, Kcnh1, Prpf8, Zbed4, Pigw, Gen1, Jmjd1c, Tmem106b,
Wdr93, Fzd3, Sgsm2, Senp6, Garnl3, Camsap2, Anp32b, Sf1, Bola3, Umad1, Sstr4, Cebpa, Osmr, Pde9a, Dync1li2, Zfp326, Higd1a, Trim45, Aldoart2, Rfx8, Ergic1, Vgf, Amdhd2, Slc39a6, Npnt,
Aamp, Cbx8, Rnf38, Iqgap1, Ctbp2, Siva1, Shc3, Pkp3, Rab40c, Plekhm2, Nkiras2, Usp4, Usp12, Bcat2, Fam241a, Nt5dc3, Cmtr1, Glrx2, Elp1, Rsbn1l, Bop1, Rexo1, Sowahb, Ark2c, Trnp1,
Lrrc8d, Vcf1, Zbtb38, Mcph1, Kif7, Phc2, Rcn1, Map3k5, Dhx30, Maskbp3, Farp2, Ddit3, Rbbp8, Nsfl1c, Fmnl1, Ppp1r3e, Ndufv1, Ppcs, Dnajb4, Impa2, Mast2, Ptpre, Ctdsp1, Bean1, Ccdc74a,
Pam16, Sh3glb1, Atp5mc3, Med30, Eif4e3, Clint1, Fndc3b, Zbtb1, Ogfr, Gpr75, Lfng, Arf4, Senp7, Pex11a, Snx9, Aste1, Ankrd44, Pts, Pced1a, Metrnl, Mis18a, Camk1, 9030612E09Rik, Tbrg4, Ptpn13,
Pcdh9, Top6bl, Zyg11b, Clcc1, Prickle4, Gabrg3, Tram2, Tex30, Pkp2, Ctdspl2, Zbtb20, Tab1, Htr7, Ptpn14, Nabp1, Rab2b, Cops7b, Rab3gap2, Eya3, Gjc1, Mcur1, Foxo6, Gna12, 1600014C23Rik, Arap2,
Kctd5, Nfya, Prmt6, Edem1, Zbtb41, Stx7, Rnf111, Ywhaz, Slc4a3, Gpr162, Blvra, Wrn, Agpat3, Npc2, Pbx4, Smchd1, Inpp5f, Nub1, Lsm7, Rai14, Col6a2, Zswim5, Mims1, Stx2, Pgap2,
Kpna4, Rora, Kifc1, Spint2, Cdc42ep4, Lrig3, Dynll2, Bora, Cimip2b, Fyn, Dtd1, Rapgefl1, Abhd5, Klc2, Lyrm2, Fhl1, Fam220a, Mtmr10, Ankhd1, Grk3, Hjurp, Polm, Rfx3, Zranb2, Myef2,
Ttll5, Xylt1, Gpi1, Exd2, Ubxn2b, Sim2, Lnx2, Syne3, Adar, Ost4, Cers5, Bag5, Usp46, Ccnyl1, Mdm2, Slc35b2, Plpp5, Hook2, Gm20708, Chd1, Cdkn2d, Coprs, Rwdd1, Fam114a1, Spg7,
Tmem50b, Otulin, Tspan12, Mbd6, Ifngr2, Slc7a10, Trp53rkb, Acsl1, Ankrd34b, Slc25a40, Slc25a32, Fam193a, Sez6l2, Pnrc1, Optn, Adam23, Grin1, Cnih3, Creld1, Adat1, Dnm1, Zdhhc6, Elovl7, Med29, Raly,
Rmnd1, Inafm2, Dstn, Rspo3, Cul5, Cfap298, Ptprn, Slc16a3, Gpat4, Ypel3, Ca14, Ilk, Lig4, Ddhd2, Mllt1, BC034090, Flrt2, Aldh7a1, Alpl, Nedd4l, Orc3, Nufip2, Pxk, Epm2aip1, Znrf2,
Fam20b, Dcaf13, App, Mutyh, Ptges, Ppfibp1, Wrap73, Plcb4, Zfp41, Lrp11, Dock4, Nacc2, Ern1, Fosl1, Etv6, Vps13a, Tdp2, Slc30a4, Eps8, Fhod1, Diaph1, Pfn2, Septin10, Bag1, Axin1,
Ap2a1, Anks6, Thsd7b, Snai1, Mrpl34, P3h4, Gpd2, Tcf15, Srsf10, Epn1, Ciapin1, Tom1l2, Coq9, Nisch, Myo15b, St6gal2, Sfswap, Dpp8, Cirbp, Zbtb8os, Ulk2, Slc7a5, Rev3l, Gm37988, Syk,
Zyg11a, Igfbp4, Ccdc50, Usp43, Opa3, Slc61a1, Ints14, Misp3, Pkm, Kctd9, Glo1, Fgf18, Gpr88, Ilrun, Plscr3, St13, Ttpal, Pus7l, Mboat7, Psme2, Serp1, Ascc1, Ube2k, Marchf3, Slc19a2,
Gtf2b, Ttc39d, Rybp, Dixdc1, Prickle1, Zfp740, Ifngr1, Abcb4, Armc6, Dcp1b, Tmem183a, Fam171a1, Rflnb, Slmap, Usp39, Lyrm4, Epha8, Lrsam1, Stpg2, Ipmk, Dnajc14, Fgfr1, Fam53b, Zc3h12c, Ddx59,
Csgalnact1, Camk2n1, Pbx2, Pmpca, Tet3, Kl, Pola1, Cryl1, Rnf168, Rab4a, D430019H16Rik, Adnp, Bag2, Snrnp35, Mier3, Sbk1, Casc3, Pask, Vmn1r30, Atp5f1c, Tmem179b, Kifc3, Zbtb7b, Zcchc8, Slc37a3,
Dcun1d1, Zbtb37, Polr2l, Lypla1, Cops7a, Galnt14, Spmip7, Eif2b3, Sgtb, Pmp22, Rnf215, Rpl12, Ripor1, Vax2, Tmem126a, Thumpd3, Adra1b, Spata17, Hmgxb3, Afap1l2, Ankrd40, Tex261, Oxa1l, Kiaa1522, Asic1,
Ache, Dgki, Herc3, Dcph1, Sypl2, Crb2, Ncoa5, Aff2, Faf1, Slc17a7, Phtf2, Lyset, Mier1, Syt3, Ggt7, Man2c1, Gas2, Tppp, Rpl22, Atxn7l3b, Pdp1, Srsf11, Rpusd4, Scaf11, Dnajc27,
Lgals8, Slc4a1ap, Zfp281, Tbc1d5, Gmeb2, Cacnb1, Cyp51, Pdzd8, Srr, Azi2, Rbis, Gmds, Exoc6b, Zfp786, Mtch1, Pigv, Mgat1, Eif1b, Megf9, Inhca, Bri3, Rhoa, Larp6, Neurl2, Ets1,
Unc13a, Naf1, Arhgap44, Zfp672, Nfatc2, Eps15, Pfn4, Ttc3, Pgpep1, Dmd, Kif21b, Slc26a2, Psmd13, Rgs10, Nlrx1, Tmem271rt, Nbl1, Fkbp4, Supt16, Stau1, Ryr2, Kcnh4, Tssc4, Usp3, Cdc42ep3,
Gin1, Prex1, Celf6, Lss, Borcs6, Ube2c, Eri3, Scamp2, Clock, Schip1, Mxi1, Lrr1, Disp3, Meaf6, Taf12, Eif4ebp1, Tcf12, Slc35a5, Srsf4, Oser1, Ccdc40, Arl6ip4, Gm21981, Sec61a1, Rbm48,
Erlin1, Adrm1, Ranbp1, Slit2, Lin9, Zfyve28, Pde1b, Mfn2, Hs6st1, Chmp7, Ttyh3, Arhgef37, Smarcd3, Zdhhc7, Boc, Tmem63b, Wdr86, Adam17, Cry2, Ppan, Kdm4b, Rai1, Nt5c2, Nup54, Pacsin2,
Rgp1, Tusc1, Lig1, Ngly1, Map3k14, Acp1, Cul7, Scai, Mettl4, Srcin1, Trnau1ap, Myo5b, Hsp90b1, Mark4, Chmp3, 4930404H24Rik, Usp30, Inpp4a, Actl6b, Fbxw2, Rps3a1, Fip1l1, Pbx1, Tmem169, Vcpip1,
Zfat, Gfod1, Gas7, Rps6ka1, Gpc1, Lrig2, Neurl4, Racgap1, Fbxo45, Dedd, Sh3bp5, Zdhhc23, Heca, Med13l, Ppp1r16a, Klc1, Ace, Rad23b, Tbx3, Def8, Nktr, Rnf19b, Pkd2, Hivep2, Spindoc,
Map3k4, Utp14b, Pip4p1, Ica1, Fam133b, Eprs1, Fbrsl1, Cbarp, Hspa8, Pag1, Scaf4, Tjp2, Rps11, Frs3, Aph1b, Zc3h10, Cpped1, Gltp, Ift81, Afg2a, Syt1, Dchs2, Tgfb3, Bcl7c, Fzd5,
Pspc1, Rgl2, Zfp641, Zfp280d, Hdlbp, Golga5, Snx5, Cep57, Ark2n, Wdr77, Eef1a1, Mink1, Tmem167, Anapc5, Mcu, Eif3j1, Irak1, Rbm26, Nup107, Mtmr12, St3gal5, Zfp882, Sirpa, Aff4, Usp13,
Adamts9, Nlgn2, Ctcf, Psip1, Prkg2, Cdc20, Exoc6, Ccdc122, Sec23a, Hic2, Rgl1, Cul2, Rxylt1, Rhno1, Twsg1, Lrrfip2, Gli2, Nop53, Adamts8, Carm1, Klhl36, Txnrd2, Ogfod3, E2f3, Tubb4b,
Map4, Taf11, Hip1, Arl10, Cyb561d1, Sucla2, Ube2d2a, Hsph1, Dusp5, Myl12a, Tas1r1, Atg16l1, Eeig2, Grik3, Pcyox1, Slc22a17, Myo19, Lsm6, Anks1b, Ccdc47, Fhip1b, Btbd19, Cyb561, Cdc42se1, Hmgn2,
Sugp2, Foxj2, Cluh, Tmem33, Atp13a3, Senp3, Arl16, Rabl2, Abtb1, Phldb1, H2-K1, Lemd2, Pfkm, Spata1, 4930408O17Rik, Plppr3, Fam234b, Fars2, Dip2b, Gm20695, Nsl1, Focad, Dnai7, Npas4, Git2,
Gm28042, Aplp2, Zfyve16, Tmem234, Prkaca, Snn, Zfp354a, Arhgap39, A930003A15Rik, Ints7, Oprd1, Tpx2, Maea, Msrb3, Hps3, Ttc34, Polr2h, Fnbp1, Adgrb2, Ofd1, Pih1d2, Igdcc3, Elavl3, Heatr5a, Adamts20,
Cdyl2, Txndc11, Map4k5, Dlgap4, Card10, Pias3, Sri, Mapk6, Sdhaf2, Ccl25, Tmem43, Srebf1, Btf3, Pcgf3, Litaf, Ptbp1, Sigmar1, Manea, Stk16, Timeless, Ppp4r3b, Eif3i, Mtss2, Ago3, Abhd12,
Snx21, Spata18, Mterf3, Med26, Gnb4, Usp49, Cuedc1, Adrb1, Ube2i, Sepsecs, Sub1, Shisa7, Fam227b, Mief2, Patz1, Nr5a1, Pdgfa, Slc20a1, Lpp, Morf4l2, Ccdc85c, Ccser1, Zbtb35, Cdk12, Cdk2ap2,
Dcxr, Gtf3c3, Fos, Zfp26, Tmem259, Ndor1, Ifih1, Thap2, Ocln, Fnip2, Wnt5a, Nubp2, Rnf4, Rif1, Crmp1, Prelid3b, Ncs1, Ddx42, Acat2, Smc2, Ap2a2, Ephb4, Pds5b, Polr3h, Spsb3,
Serhl, Dazl, Sh3bp4, Gphn, Cracd, Cdc37l1, Nkrf, Wipi1, Trim13, Gm21738, Mkrn2, Adamts17, Mpdz, Lyrm1, Synj1, Gak, Arhgef39, Klhl25, Pdpr, Atp1a3, C1qtnf1, Map3k9, Smpd5, Lzts1, Zfp644,
Ubl3, Furin, Txnrd3, Pkdcc, Mfap3, Mark2, Mtnd5, Ggact, Cep85l, Tarbp2, Cdk1, Nsmce4a, Bcl3, Fryl, Dock5, Pprc1, Llgl2, Zfp68, Rnaseh2a, Atn1, Vmn1r4, Zfp523, Taf5, Rmnd5a, Rbm6,
Celsr2, Paxip1, Piezo2, Farp1, Kcnd2, Apaf1, Myzap, Antxr2, Phf1, Elf1, Gm10717, Prr12, Akap10, Src, Lyrm9, Ccdc18, Dis3l2, Wasf1, Ripk1, Sidt1, Lrrc8c, Pgrmc2, Krcc1, Map4k4, Plekha8,
Pik3r2, Susd6, Gpcpd1, Marchf6, Elfn2, Rasal1, Ipcef1, Exosc8, Frrs1l, Cln8, Agpat1, Hif1an, Smarcc1, Chadl, Sh3bp1, Cxxc5, Tex14, Kank4, Pibf1, Stk39, Gpsm2, Dpyd, Atg4b, Cip2a, Bzw1
